# positive regulation of lung ciliated cell differentiation

Organism: Canis lupus familiaris
Source: Gene Ontology annotations
Aspect: biological process
Evidence codes: IEA electronic annotation; ISS sequence or structural similarity

Any process that activates or increases the frequency, rate or extent of lung ciliated cell differentiation.

Genes annotated directly (2):
- WFDC2 (WAP four-disulfide core domain 2): involved in, ISS
- FOXJ1 (forkhead box J1): involved in, IEA

Identifier: GO:1901248
Synonyms: up regulation of lung ciliated cell differentiation; up-regulation of lung ciliated cell differentiation; upregulation of lung ciliated cell differentiation
Parent terms: is a positive regulation of epithelial cell differentiation; is a positive regulation of multicellular organismal process; is a regulation of lung ciliated cell differentiation
Regulates: positively regulates lung ciliated cell differentiation
